NR1D1 (nuclear receptor subfamily 1 group D member 1)
Homo sapiens, ChEA3 tissue library, other lower GI

Content: genes co-expressed with the factor in samples of this tissue

Co-expressed genes (300):
LINC02572, RARRES2, SMOX, TGFB1I1, FXYD1, ADISSP, APBB1, C11orf24, FUOM, RAMP1, TSPAN4, HAAO, VAMP5, PDLIM2, EMP3, AIP, SELENOM, ST6GALNAC4, CAVIN3, SYNGR1, COX7A1, GALK1, PALM, AVPI1, PPP1R14A,
PDE4A, PLPP7, KLK8, CLEC3B, SERPINF1, S100A6, CDIP1, RAB3IL1, ZNF581, PEMT, RTL8C, PRAF2, TMEM120A, NRM, PDLIM4, KCTD17, LY6E, NOB1, RPS8, SF3A2, TMEM177, TMEM14C, CUEDC2, AP2A1, TSSC4,
F10, TMEM256-PLSCR3, CYP11A1, C1QTNF4, GSTM5, SLC29A3, PPP5C, IFI27L2, PTN, APOC1, PLPP1, EGLN2, GPR153, TRMT61A, YIF1A, LDOC1, R3HCC1, MRPL11, OXA1L, SNHG32, TMEM175, RBP1, TMEM204, SEC61B, ECSIT,
FKBP11, NUDT16L1, IGFBP6, HOXD11, CDC42EP2, OLFML3, RTN2, RP11-196G11.1, P3H3, SARDH, LHPP, CCS, RP11-231P20.6, APEX1, AC027612.6, POMGNT2, FXYD5, DCTN2, RNH1, APOD, FZD2, RAB24, AC012314.1, AC012314.2, AC012314.3,
AC012314.4, AC012314.5, AC012314.6, RPL7AP8, RHOG, RPS15A, TMEM59L, NPM3, JOSD2, GLIPR2, NTMT1, EEFSEC, PKIG, RHOC, RPS27, MANBAL, HOXA6, GPX7, HCFC1R1, NPW, TMED1, RPS5, DNAJC4, BAD, GSS,
RAB34, TCEAL3, RADIL, STOML2, SLC2A8, RPP25L, HSPB2-C11orf52, FHL3, MYL5, POLR1H, RIN1, STARD3, TMEM222, HAND2, TNFRSF1A, UFSP1, NAXE, GPR137, B3GAT3, TOE1, TUBB3, NRXN2, ASIP, MYG1, FABP5,
CFD, STX10, NOP16, GYPC, FKBP7, LRPAP1, PRDX2, ERCC1, CLEC11A, RRAS, DAXX, USE1, MYL3, C11orf68, SUPT4H1, RPL39L, NXT1, CD99, SGTA, IFITM1, DNPH1, FAH, NFKBIL1, PLCD1, SSBP4,
SLC25A6, SRRM3, ISLR, UBL7, FLYWCH2, SNAPC2, ARFRP1, STMN3, A1BG, RPL35A, ISOC2, PTGDS, CSDC2, MLF2, PCIF1, ALKBH2, DTX1, TADA3, UBXN1, RTL8A, UROD, CDK4, PAGE4, DCTN3, CARD9,
PRCC, RNF25, MRPS34, DDAH2, POLR2E, C15orf61, RP11-80H18.3, ZNF385A, EIF4EBP1, RPS23, BABAM1, SNX17, RPL18, TUBG2, PDLIM7, DLK2, LAG3, EXOSC5, FAM3A, TMEM161A, EVA1B, JAGN1, TCEA2, GABARAPL2, ZNF358,
SDHAF1, RNF5, EMD, DPM2, ELOF1, ACD, GNB1L, CCDC28B, RARG, SOX15, ZNF580, UBALD1, RPS12, S100A3, SNX8, RPS27A, S100A4, ADRA2C, KIF26A, RPL24P4, NUDT1, UBE2L6, NACAD, DHRS4, PIANP,
PMP22, SHMT2, NSMF, SAT2, ELANE, TCF7L2, RABAC1, KLHL22, ATP5PO, EIF3G, LSM2, C12orf57, DYRK4, THAP8, TRIM47, SAMD11, DNAJC18, DMAC2, MRPL34, UQCRH, SLC45A1, RBM42, DGCR6L, AP2S1, PSMF1,
RPLP1, REM1, CCDC85B, FIBP, APOE, CHCHD10, PLAC9, GAL3ST4, PDLIM1, PLD3, NIFK, PYCARD, PARL, DBP, CTSF, SLC27A3, RAB5C, NTHL1, OSBPL5, LRP3, EEF1D, RANGRF, SNAP47, MAMSTR, SHFL
